Organism: Macaca mulatta
Source: Gene Ontology annotations
Aspect: biological process
Evidence codes: IEA electronic annotation

Genes annotated directly (3):
- UCK2 (uridine-cytidine kinase 2): involved in, IEA
- UCKL1 (uridine-cytidine kinase 1 like 1): involved in, IEA
- UCK1 (uridine-cytidine kinase 1): involved in, IEA

GO term: CTP salvage
Any process which produces cytidine 5'-triphosphate (CTP) from derivatives of it, without de novo synthesis.
Identifier: GO:0044211
Synonyms: CTP biosynthetic process via salvage pathway; cytidine 5'-triphosphate salvage
Parent terms: is a CTP biosynthetic process; is a pyrimidine ribonucleotide salvage
